Structure: MSaaaap
Species: Caenorhabditis elegans
Database: Alliance of Genome Resources curated wild-type expression
Description: embryonic cell
Identifier: WBbt:0006143
Parent terms: is a embryonic cell

Genes expressed here (5):
- egl-18 (Putative transcription factor egl-18): (Nematoda Life Stage, in situ reporter) PMID:11532911
- elt-6 (Transcription factor elt-6): (Nematoda Life Stage, in situ reporter) PMID:11532911
- hlh-2 (Helix-loop-helix protein hlh-2): (Nematoda Life Stage, immunohistochemistry) PMID:9187144
- med-1 (GATA-type domain-containing protein): (Nematoda Life Stage, in situ reporter) PMID:11463373
- pha-4 (Defective pharyngeal development protein 4): (Nematoda Life Stage, in situ reporter) PMID:18587405
